# Bicalutamide

Organism: Homo sapiens
Source: miEAA, SM2miR mature

microRNAs (37):
- hsa-miR-377-3p
- hsa-miR-143-5p
- hsa-miR-375-3p
- hsa-miR-429
- hsa-miR-30d-5p
- hsa-miR-376a-3p
- hsa-miR-218-5p
- hsa-miR-629-3p
- hsa-miR-17-5p
- hsa-miR-200b-3p
- hsa-miR-32-5p
- hsa-miR-424-5p
- hsa-miR-100-5p
- hsa-miR-200a-3p
- hsa-miR-9-5p
- hsa-miR-551b-3p
- hsa-miR-631
- hsa-miR-149-5p
- hsa-miR-125b-5p
- hsa-miR-210-3p
- hsa-miR-345-5p
- hsa-miR-99a-5p
- hsa-miR-557
- hsa-miR-363-3p
- hsa-miR-204-5p
- hsa-miR-106a-5p
- hsa-miR-144-3p
- hsa-miR-376c-3p
- hsa-miR-30b-5p
- hsa-miR-23b-3p
- hsa-miR-381-3p
- hsa-let-7e-5p
- hsa-miR-152-3p
- hsa-miR-141-3p
- hsa-miR-1-3p
- hsa-miR-663a
- hsa-miR-9-3p
